Organism: Saccharomyces cerevisiae S288C
Source: Gene Ontology annotations
Aspect: biological process
Evidence codes: IBA biological aspect of ancestor; IDA direct assay; IEA electronic annotation; IGI genetic interaction; IMP mutant phenotype

Genes annotated directly (10):
- MSH6 (mismatch repair ATPase MSH6): involved in, IGI with PSO2 PMID:22912599
- MPH1 (3'-5' DNA helicase): involved in, IGI with PSO2 PMID:22912599; IBA; IEA
- CHL1 (DNA helicase): involved in, IGI with PSO2 PMID:22912599
- PSO2: involved in, IGI with MPH1 PMID:22912599; IGI with MSH6 PMID:22912599; IGI with MGM101 PMID:22912599; IGI with MSH2 PMID:22912599; 2 more
- MSH2 (mismatch repair ATPase MSH2): involved in, IGI with PSO2 PMID:22912599
- YMR114C (putative peptide hydrolase): involved in, IBA
- SLX4 (Slx4p): involved in, IGI with PSO2 PMID:22912599
- HRQ1 (ATP-dependent 3'-5' DNA helicase): acts upstream of or within, IDA PMID:32371399 | involved in, IDA PMID:32371399; IBA; IEA
- MGM101 (Mgm101p): involved in, IGI with PSO2 PMID:22912599; IBA
- EXO5 (Exo5p): involved in, IEA; IBA

Further genes annotated to more specific terms (2):
RAD14 RAD1

GO term: interstrand cross-link repair
Removal of a DNA interstrand crosslink (a covalent attachment of DNA bases on opposite strands of the DNA) and restoration of the DNA. DNA interstrand crosslinks occur when both strands of duplex DNA are covalently tethered together (e.g. by an exogenous or endogenous agent), thus preventing the strand unwinding necessary for essential DNA functions such as transcription and replication.
Identifier: GO:0036297
Synonyms: ICL repair
Parent terms: is a DNA repair
Child terms with annotated genes: nucleotide-excision repair involved in interstrand cross-link repair (2)
